# JNJ-7706621

Organism: Homo sapiens
Source: DSigDB
Evidence: kinase inhibitor profiling, Roche panel

Targets (1):
- CDK5 (cyclin dependent kinase 5): Ki 0.501187 nM
